Organism: Saccharomyces cerevisiae S288C
Source: Gene Ontology annotations
Aspect: biological process
Evidence codes: IBA biological aspect of ancestor; IDA direct assay; IEA electronic annotation; IMP mutant phenotype; IPI physical interaction; ISS sequence or structural similarity; RCA reviewed computational analysis; TAS traceable author statement

Genes annotated directly (17):
- ALG7 (UDP-N-acetylglucosamine--dolichyl-phosphate N-acetylglucosaminephosphotransferase): involved in, IMP PMID:6096695; IEA; RCA
- ALG1 (chitobiosyldiphosphodolichol beta-1,4 mannosyltransferase): involved in, IDA PMID:29939232; IMP PMID:7037780; RCA
- DPM1 (dolichyl-phosphate beta-D-mannosyltransferase): involved in, IMP PMID:2146492; IBA; IEA
- ALG3 (dolichyl-P-Man:Man(5)GlcNAc(2)-PP-dolichol alpha-1,3-mannosyltransferase): involved in, IDA PMID:11308030; IMP PMID:8842708; RCA
- ALG13 (N-acetylglucosaminyldiphosphodolichol N-acetylglucosaminyltransferase catalytic subunit ALG13): involved in, IMP PMID:15615718; IDA PMID:16100110; IDA PMID:16100113; IMP PMID:16100113; 1 more
- ALG9 (dolichyl-P-Man:Man(6)GlcNAc(2)-PP-dolichol alpha-1,2-mannosyltransferase): involved in, IMP PMID:15987956; RCA
- ALG12 (dolichyl-P-Man:Man(7)GlcNAc(2)-PP-dolichol alpha-1,6-mannosyltransferase): involved in, IMP PMID:10336995; RCA
- OST1 (dolichyl-diphosphooligosaccharide--protein glycotransferase subunit OST1): involved in, IDA PMID:29301962
- RFT1 (glycolipid translocation protein): involved in, IEA; ISS
- DFG10 (putative polyprenol reductase): involved in, IMP PMID:20637498; IBA
- ALG6 (dolichyl-P-Glc:Man(9)GlcNAc(2)-PP-dolichol alpha-1,3-glucosyltransferase): involved in, IMP PMID:10336995; IDA PMID:32103179; IBA; RCA
- ALG2 (GDP-Man:Man(1)GlcNAc(2)-PP-dolichol alpha-1,3-mannosyltransferase): involved in, IDA PMID:16878994; IDA PMID:35136180; IBA; RCA
- ALG8 (dolichyl-P-Glc:Glc1Man(9)GlcNAc(2)-PP-dolichol alpha-1,3-glucosyltransferase): involved in, IMP PMID:3536907; IBA; RCA
- ALG5 (dolichyl-phosphate beta-glucosyltransferase): involved in, IBA
- DIE2 (dolichyl-P-Glc:Glc(2)Man(9)GlcNAc(2)-PP-dolichol alpha-1,2- glucosyltransferase): involved in, TAS PMID:10336995; IDA PMID:9597543; IEA; RCA
- ALG11 (alpha-1,2-mannosyltransferase ALG11): involved in, IMP PMID:11278778; IDA PMID:16878994; IBA; RCA
- ALG14 (N-acetylglucosaminyldiphosphodolichol N-acetylglucosaminyltransferase anchoring subunit ALG14): involved in, IMP PMID:15615718; IDA PMID:16100110; IPI with ALG13 PMID:16100110; IDA PMID:16100113; 3 more

Complexes and other annotated entities (1):
- UDP-N-acetylglucosamine transferase complex: involved in, IDA PMID:16100110; RCA

GO term: dolichol-linked oligosaccharide biosynthetic process
The chemical reactions and pathways resulting in the formation of dolichol-linked oligosaccharide, usually by a stepwise addition of glycosyl chains to endoplasmic reticulum membrane-bound dolichol-P.
Identifier: GO:0006488
Synonyms: dolichol-linked oligosaccharide anabolism; dolichol-linked oligosaccharide biosynthesis; dolichol-linked oligosaccharide formation; dolichol-linked oligosaccharide synthesis; N-linked glycan precursor biosynthesis; N-linked glycan precursor biosynthetic process
Parent terms: is a carbohydrate derivative biosynthetic process; part of protein N-linked glycosylation
